# Brain_Watson02_60genes

Organism: Homo sapiens
Source: GeneSigDB
Tissue: Brain
Study organism: Human
Platform: affy_HC_G110
Source paper: PMID 12163391, Table11

Table 1. GenBank Accession Number  Gene Name  and Reported Chromosomal Localization of Gene Transcripts Differentially Expressed Between Nonmalignant Leptomeningeal Tissue and Meningiomas of All WHO Grades Only genes with greater than a threefold average expression difference between the sample groups are listed. In the first column (GC)  fold difference levels obtained from GeneChip microarray analysis are represented in meningiomas (n = 14) relative to normal tissue (n = 3). In the second column (RT-PCR 1)  fold difference levels obtained from RT-PCR analysis of the same RNAs used for microarray analysis (less one WHO grade II meningioma) are similarly represented. In the third column (RT-PCR 2)  fold difference levels obtained from RT-PCR analysis of the expanded sample set (43 meningiomas  4 normal meningeal tissues) are indicated. Genes are grouped based on known primary functional attributes. Gene names indicated by an asterisk have previously reported alterations in expression associated with meningiomas.

Genes (56):
ACTG2 AGT ANGPT1 ANGPT2 BCL2A1 BCL9 CBLB CCNG1 CDH13 CEACAM5 CFLAR CSPG4 CTSK CXCL8 CXCR5 DUSP8 E2F4 EPS8 ERG ETS2 FGF1 FRY FZD2 H2AC19 HSPA2
HTR1B ICAM2 IER3 IFITM1 IGFBP7 IL4R ITK ITPR1 KDR MAP2 MDK MT1G MYB MYH11 NR2F6 PCDHGC3 PF4 PNP PTGS2 PTPRB PTPRK RAD51 RPA1 RPA3 S1PR1
SELL TGM2 TIE1 TM4SF1 VWF WEE1
